# LINC02014

Organism: Homo sapiens
Source: Enrichr library lncHUB lncRNA Co-Expression
Set type: genes whose expression correlates most with the named gene across public RNA-seq samples
Resource: https://amp.pharm.mssm.edu/lnchub/

Genes (100):
- AGBL5 (AGBL carboxypeptidase 5)
- ALG1L2 (ALG1 chitobiosyldiphosphodolichol beta-mannosyltransferase like 2)
- ALG3 (ALG3 alpha-1,3- mannosyltransferase)
- ARMC10 (armadillo repeat containing 10)
- ASF1B (anti-silencing function 1B histone chaperone)
- ATP5MF (ATP synthase membrane subunit f)
- B3GNT3 (UDP-GlcNAc:betaGal beta-1,3-N-acetylglucosaminyltransferase 3)
- BAK1 (BCL2 antagonist/killer 1)
- BLACAT1 (BLACAT1 overlapping LEMD1 locus)
- CASP8 (caspase 8)
- CDCA7 (cell division cycle associated 7)
- CHRAC1 (chromatin accessibility complex subunit 1)
- CKS1B (CDC28 protein kinase regulatory subunit 1B)
- CLDN3 (claudin 3)
- CLDN7 (claudin 7)
- CTU1 (cytosolic thiouridylase subunit 1)
- CYBA (cytochrome b-245 alpha chain)
- DCTPP1 (dCTP pyrophosphatase 1)
- DOK7 (docking protein 7)
- ECT2 (epithelial cell transforming 2)
- ELF3 (E74 like ETS transcription factor 3)
- ELF4 (E74 like ETS transcription factor 4)
- EPCAM (epithelial cell adhesion molecule)
- EPHX4 (epoxide hydrolase 4)
- ESRP1 (epithelial splicing regulatory protein 1)
- F8A2 (coagulation factor VIII associated 2)
- FBXL6 (F-box and leucine rich repeat protein 6)
- FCHO1 (FCH and mu domain containing endocytic adaptor 1)
- FOLR1 (folate receptor alpha)
- GAL3ST2 (galactose-3-O-sulfotransferase 2)
- GORASP2 (golgi reassembly stacking protein 2)
- HMGA1 (high mobility group AT-hook 1)
- HNRNPAB (heterogeneous nuclear ribonucleoprotein A/B)
- INAVA (innate immunity activator)
- KCNK15 (potassium two pore domain channel subfamily K member 15)
- KDF1 (keratinocyte differentiation factor 1)
- KRTCAP3 (keratinocyte associated protein 3)
- LEMD1 (LEM domain containing 1)
- LHFPL5 (LHFPL tetraspan subfamily member 5)
- LIPT2 (lipoyl(octanoyl) transferase 2)
- LSR (lipolysis stimulated lipoprotein receptor)
- MARS2 (methionyl-tRNA synthetase 2, mitochondrial)
- MED30 (mediator complex subunit 30)
- MFSD11 (major facilitator superfamily domain containing 11)
- MIX23 (mitochondrial matrix import factor 23)
- MROH6 (maestro heat like repeat family member 6)
- MRPL3 (mitochondrial ribosomal protein L3)
- MRPL4 (mitochondrial ribosomal protein L4)
- NIF3L1 (NGG1 interacting factor 3 like 1)
- NOA1 (nitric oxide associated 1)
- NR2F6 (nuclear receptor subfamily 2 group F member 6)
- NUAK2 (NUAK family kinase 2)
- OST4 (oligosaccharyltransferase complex subunit 4, non-catalytic)
- OTUB1 (OTU deubiquitinase, ubiquitin aldehyde binding 1)
- OVOL2 (ovo like zinc finger 2)
- PARS2 (prolyl-tRNA synthetase 2, mitochondrial)
- PDSS1 (decaprenyl diphosphate synthase subunit 1)
- PKP2 (plakophilin 2)
- PLK1 (polo like kinase 1)
- PPA1 (inorganic pyrophosphatase 1)
- PPIA (peptidylprolyl isomerase A)
- PRELID1 (PRELI domain containing 1)
- PRELID3B (PRELI domain containing 3B)
- PRICKLE3 (prickle planar cell polarity protein 3)
- PRKCI (protein kinase C iota)
- PRR7 (proline rich 7, synaptic)
- PRSS21 (serine protease 21)
- RAB5IF (RAB5 interacting factor)
- RBM38 (RNA binding motif protein 38)
- RHEB (Ras homolog, mTORC1 binding)
- RPIA (ribose 5-phosphate isomerase A)
- RPL10 (ribosomal protein L10)
- RPL10A (ribosomal protein L10a)
- RPL18A (ribosomal protein L18a)
- RPL39 (ribosomal protein L39)
- RPP38 (ribonuclease P/MRP subunit p38)
- RPS10 (ribosomal protein S10)
- RPS10-NUDT3 (RPS10-NUDT3 readthrough)
- RPS27A (ribosomal protein S27a)
- RPS29 (ribosomal protein S29)
- RPS7 (ribosomal protein S7)
- SAMD10 (sterile alpha motif domain containing 10)
- SLC29A2 (solute carrier family 29 member 2)
- SLC39A4 (solute carrier family 39 member 4)
- SNRPG (small nuclear ribonucleoprotein polypeptide G)
- SRPK1 (SRSF protein kinase 1)
- TFAP4 (transcription factor AP-4)
- TFG (trafficking from ER to golgi regulator)
- TGIF2-RAB5IF (TGIF2-RAB5IF readthrough)
- TIMCC (TIM double twin CX3C motif chaperone)
- TIMMDC1 (translocase of inner mitochondrial membrane domain containing 1)
- TMEM179B (transmembrane protein 179B)
- TMEM238 (transmembrane protein 238)
- UNC93B1 (unc-93B1 regulator of TLR signaling)
- VDAC2 (voltage dependent anion channel 2)
- WT1 (WT1 transcription factor)
- YDJC (YdjC chitooligosaccharide deacetylase homolog)
- ZDHHC12 (zDHHC palmitoyltransferase 12)
- ZNF503 (zinc finger protein 503)
- ZNF771 (zinc finger protein 771)
